# microglandular adenosis of breast

Organism: Homo sapiens
Source: Harmonizome dataset DISEASES Text-mining Gene-Disease Association Evidence Scores
Set type: disease
Association: gene-disease associations from automated text-mining of biomedical literature
Measurement: association by text-mining

Genes (7):
KRT7 LYZ BRCA1 PIP PGR ESR1 ERBB2
